Organism: Bradyrhizobium diazoefficiens USDA 110
Source: iModulonDB, dataset modulome
Method: independent component analysis of an RNA expression compendium
Expression variance explained: 0.10%

Member genes:
- blr3195
- blr3565
- bll6405
- bsl3676
- bll8223
- bll0414
- bsr4178
- bll6075
- bll6484
- blr8041
- bsl6289
- blr4654
- bll2744
- blr4630
- blr4528
- bsr1758
- bsr4097
- blr1968

iModulon: Unchar-2 iModulon
Regulator: Unchar
Function: Unknown
Category: Uncharacterized
